# Duxbl3 (double homeobox B-like 1)

Organism: Mus musculus
Source: DoRothEA
Confidence scale: A (highest, curated) to E (lowest, predicted from motifs or co-expression)

Confidence C, positive mode of regulation (40):
Adamts9, Ano4, Atf7ip, Auts2, Ccdc171, Cd200r1, Cd200r2, Cd200r3, Cd200r4, Cep290, Cpeb3, Cxcl13, Dmd, Eml5, Esrrg, Exoc4, Fbxl5, Filip1l, Gtf2f1, Ift81, Nnt, Nrde2, Nup54, Palmd, Pms1,
Prkch, Psen1, Rai14, Rbbp6, Rhobtb3, Slc14a2, Slc2a2, Stim2, Sybu, Tapt1, Tmem131l, Tmtc1, Usp3, Xirp2, Zeb2
